Organism: Rattus norvegicus
Source: miEAA, GO Annotations indirect mature

microRNAs (14):
rno-miR-103-3p, rno-miR-107-3p, rno-miR-133a-3p, rno-miR-133b-3p, rno-miR-139-5p, rno-miR-181a-5p, rno-miR-190a-5p, rno-miR-19b-3p, rno-miR-203a-3p, rno-miR-26b-5p, rno-miR-27b-3p, rno-miR-29a-3p, rno-miR-30a-5p, rno-miR-30c-5p

microRNA set: cellular response to fatty acid (GO:0071398)
